Organism: Homo sapiens
Source: ChEA3 tissue library, other lower GI
Content: genes co-expressed with the factor in samples of this tissue

Co-expressed genes (300):
CPED1, ATXN1, APBB2, SLC5A3, IRS1, PRKD1, PTGR3, TCF12, AKAP11, EIF2AK2, RABEP1, TNKS, PTEN, SPART, PSD3, PLXNC1, COL24A1, AFF4, COG5, TP53BP1, MICU3, NUP160, SEMA5A, NFAT5, DNAJC13,
USP46, ADNP, SPIN1, TSHZ3, RHOBTB1, ITGB1, COG6, EPC2, CCNG2, SPRED1, CBLB, SESN3, NDNF, ZKSCAN8, SEC23IP, TMEM200A, EPG5, NRP1, PRKD3, XPO4, QSER1, DDX60L, WIPF1, CACHD1, RAB31,
ITPR2, SOS1, RBMS1, PKD2, BMPR2, NFYA, NF1, TNKS2, CAMSAP2, MAP3K7, ATRX, TOP2B, RASA1, PUM2, KLHL13, TRIM32, TCF4, SGIP1, CCDC6, LUM, UBR1, POLR1B, PALLD, BRAF, TMED8,
RAB3GAP2, INPP5F, HYDIN2, UBTD2, RCBTB1, KLHL9, WDR48, MCFD2, CTTNBP2, NSMAF, WDR75, FGD6, ZBTB38, LRP6, DOCK4, TTC3, ASXL2, XAF1, ANKRD28, TPP2, INVS, TMEM106B, CDH11, LATS1, ZFYVE9,
PRLR, ZNF532, PPP3CB, ATF7IP, TEAD1, DZIP1, SEPTIN2, HS2ST1, RBM12, DDR2, NCBP1, TTC28, GTF3C4, SLFN11, ANKIB1, ZNF81, MKLN1, ATM, RAB11FIP1P1, FBXW2, MON2, WDR26, DDHD1, RNF38, WT1,
GLIPR1L1, PCDHB12, TRIP12, KATNAL1, OSBPL8, ICE1, RGL1, SLC1A2, MYO1E, UBASH3B, RSPRY1, LONRF2, ZNF254, RNF152, PDS5B, PJA2, ATP2B4, VPS13B, UBXN7, CSDE1, FNDC3B, TBX3, RAB3GAP1, SPAG9, RARS2,
ZSCAN26, RPRD1B, TXNDC15, ZFX, SEL1L, TNRC6A, PHTF1, FNTA, OSBPL9, TSPYL5, DIS3, GOPC, KIDINS220, WDR41, BICRAL, BTBD1, DIXDC1, TENT2, ATF2, ZMYND11, WDFY1, POGK, AC002400.1, RYK, MSL2,
YLPM1, MTMR2, SMAD5, LTN1, ADAM10, WDR11, ZNF12, CLOCK, ZEB1, PDS5A, ZC3H11A, SP1, RFX7, G3BP1, CAPN7, LNPK, BEND6, AGO1, FKTN, UBE4A, ADGRA3, PRRC1, MED14, CLTC, TPST1,
IREB2, LRFN5, PRKAR1A, POGLUT1, CANX, ERMP1, FAM186B, SMARCA1, ADAM17, ANKRD17, RNF144A, DCTN4, ADAMTS12, ZBTB44, MEX3C, EIF4G2, SEC31A, USP34, MRTFB, ZFP62, ATP6V1C1, PWWP3B, ZMYM4, TAB3, MARCHF7,
PDE8A, JAK2, CSRNP2, CNOT6, MED13, ZNF621, PCNX4, JMY, ERBIN, NHLRC3, CEP120, RPL7P57, SMARCA5, MARF1, PGM3, ZFYVE16, ZNF207, BLTP3B, ZNF655, MAPK8, IPO8, JADE3, FNDC3A, PTPN11, ZBTB41,
POLR2M, TUT4, WWC2, ATG2B, CHML, YWHAQ, MBTD1, SACM1L, ABI2, EGFR, BRWD3, BRD10, MED23, UTP25, SP3, PLEKHA8, ACSS3, TWSG1, MAP3K4, YTHDC2, STON1, QKI, SLC9D1, LHFPL2, TASOR2,
PABIR1, MIA3, FEM1B, BNIP3P40, KANSL1L, LRCH2, ZNF286A, SEC24D, CHSY1, MIB1, DIPK2A, PIK3R4, GLIPR1, PRICKLE2, PCYOX1, FRS2, WDR36, FHIP2A, CUL4B, RBFOX2, RB1, GSPT1, ALS2, ITGAV, CPSF6

Transcription factor: PRDM1 (PR/SET domain 1)
